Organism: Homo sapiens
Source: ChEA3, ARCHS4 co-expression library
Content: the 300 genes whose expression follows the factor's most closely across public RNA-seq samples

Co-expressed genes (300):
MBD3L1, SMIM23, NOS2P2, ETDB, OR10A7, ZNF90P2, ART2BP, PRSS58, ABT1P1, MZT1P2, SPATA31D1, ODF1, TPPP2, STOX1, FAM209B, GTF2IP12, SPATA31C2, CHD8, NPIPB7, AKAP4, SPATA31D5P, SPATA31D3, ZNF578, TRIM42, IGHV3OR16-13,
NOS2P3, SPATA31A1, CIMAP2, SEBOX, HMGB4, TBC1D28, SPATA31C1, RIC8B, OR7E104P, AGAP13P, RNASEH1P2, SPATA31A3, LRTM3, CABS1, GARIN3, KIF2B, IGHV3-47, SPATA31A5, TXNDC2, SPATA31F1, TBC1D3P2, NSUN4, TMPRSS5, TBC1D3F, CCDC54,
NPIPB6, CTAGE1, DUSP21, GOLGA8T, TRMT5, GARIN1B, LRRC37A9P, CSNK1G2P1, TTC29, OR8K4P, EEFSEC, PCDHB17P, LRRC37A11P, GOLGA6A, HSFY1, PRR30, HSFY1P1, SPZ1, GARIN5B, UGT3A1, MROH5, OR2H1, PRSS37, PRM2, PDSS1P2,
OR14A16, SLC35G6, CPAP, PRM1, NUP210P1, RNF151, RGSL1, FBXO39, LRRC37A6P, UBQLNL, EFL1P2, SPATA31F2P, GOLGA6D, NPIPB9, SSUH2, MS4A14, GOLGA6B, NCOR1P3, TNP1, LELP1, SLFNL1, CST8, DNAJB8, ST6GALNAC2, GTSF1L,
RGPD3, BNIP3P18, UBE2DNL, ADAM6, SPATA3, GIGYF2, TBC1D3P1, TBC1D3G, TSSK2, GARIN2, HSPA1L, RAD21L1, FAM209A, LRRC37A12P, MYH16, CFAP144P1, SPATA31A6, GTF2IP20, NCOR1P1, SUMO1P1, OR6C68, SPDYE9, OR7E156P, GARIN6, OR11K1P,
CCDC196, SPANXN5, FSCB, TBC1D26, LRRC37A3, OTOP2, DUSP5P2, ACTL7B, FNDC8, LRRC34, EVX2, CRADD, FAM186A, CCIN, H1-7, TANC1, AARS1P1, SPPL2C, TMEM191C, UBQLN3, GOLGA6L10, SUN5, LRRIQ4, TMCO5B, HSFY2,
ACSBG2, LRRC37A17P, SPDYE11, GOLGA2P9, INTS4P1, CACNB4, SRRM5, NPHS2, SPATA32, INTS4, NCMAP, CALR3, NMT2, DRICH1, LRRC52, PRM3, FAM187B, CCDC188, ACTRT1, DNAJB3P, NPIPB15, USP6, ZNF677, NBPF14, PRPF40B,
KIF18BP1, AKNAD1, SMCP, MEIOC, GAS2L1P2, NCOR1P2, OR1M1, ZBTB5, SLC25A6P6, NPIPB4, LRRTM4, TMEM31, HCN4, RNASE11, AKAP3, RGS22, NT5DC4, SLC19A2, TBC1D3B, MPC1L, VN1R32P, HOMER2P2, DNAAF3, CIMAP1D, ACTRT2,
ASB12, DKKL1, ACTG1P17, PRNT, ALMS1, POU2AF3, TPD52L3, PPP1R2C, BPIFA3, H1-9P, PGK2, CLK2P1, MAGI1, TBC1D3H, GOLGA6L9, RNF148, ARL2BPP3, TSSK1B, KRT33A, AGAP10P, TAF8, RPL31P57, POLR1HASP, GOLGA6L5P, HSPA4L,
TEX35, LINC01347, SPANXN1, SOX30, AMMECR1LP1, LRRC37A4P, GOLGA8F, GOLGA6L7, TCAM1P, CYLC2, IRGC, USP32P3, ZIM2, PAGE3, EVX1, CAPZA3, POM121L14P, SPATA12, CEP152, GOLGA6C, SPIRE1, CABYR, ELOA2, UBL4B, OR13A1,
LRRC49, GSG1, ZNF264, MTATP6P26, CIMIP4, GRAMD1C, HOMER2P1, ZMYND15, SPATA31E1, TRBV7-1, CSTL1, TCP11, DUTP8, FAM229B, GABPB2, GOLGA6L2, SPATC1, LPIN1, ISG20L2, GOLGA6L3P, FER1L5, CFL1P1, TEKT3, PCSK4, CCDC185,
TMCO2, ACTL7A, ETNK2, MTCO3P43, IQCF1, AXDND1, TOPAZ1, ALLC, SPATA31A7, LIPG, SPDYE10, TSSK6, ZFAND4, ZP3RP, RGPD8, GOLGA2P6, RSPH10B2, OR5AZ1P, ZCCHC13, ATP1A4, GOLGA8G, MYRFL, FAM238B, CTAGE6, TTLL8

Transcription factor: ZSCAN20 (zinc finger and SCAN domain containing 20)
